Set: EFM192A
Species: Homo sapiens
Database: Harmonizome dataset CCLE Cell Line Gene CNV Profiles
Set type: cell line
Association: gene-cell line associations by copy number variation of gene across cell lines
Measurement: copy number variation by microarray

High copy number (705):
SULF1 KIF2B PAG1 CA10 LINC02089 SLCO5A1 FABP5 NME2 NME1-NME2 NME1 RNF115 FLJ46284 TTC39A ANKRD40 ABCC3 LUC7L3 TOB1-AS1 WFIKKN2 TOB1 SPAG9 MIR548AO TSPYL5 RUNX1T1 PMP2 FABP9
FABP12 FABP4 HS3ST3A1 ELAC2 MYOCD ARHGAP44 MIMS2 ADNP DPM1 KCNG1 MOCS3 C8B C8A PRKAA2 TPD52 MIR5708 MBTD1 FYB2 B4GALNT2 CACNA1G IGF2BP1 RALYL GIP SNF8 ZNF600
ZNF611 OTUD6B LINC00534 STAC2 ARL5C PLXDC1 TMEM64 BICD1 RESF1 LASP1 FBXO47 LRRC37A11P LOC100131347 RPL23 LASP1NB SNORA21 SPMAP1 MIR4727 TRPS1 ZYG11A ZBTB10 CALCOCO2 ATP5MC1 UBE2Z NFATC2
MIR3194 CACNB1 RPL19 LINC00536 ECHDC2 PODN SLC1A7 ZFP64 ZNF704 CZIB MAGOH CPT2 UTP23 LOC100507564 MIR5095 TYW2 RNF139 PLPP3 CWC25 ZHX2 TBC1D31 SACK1A-AS1 DERL1 HAS2-AS1 HAS2
GSDMC MIR4661 SLC26A7 XPOT HOXB13 MIR3185 TTLL6 PRAC1 PRAC2 MIR196A1 DMRTB1 SLC25A3P1 CALB1 DECR1 NBN NECAB1 PCTP ATP9A SALL4 FER1L6 FAM91A1 FER1L6-AS1 NDC1 DIO1 YIPF1
IFT25 MIR4422 SCP2 RAD21-AS1 AARD MIR3610 RAD21 TMEM100 PIP4P2 C8orf88 EIF3H MMD SCAF11 SLC38A2 ARID2 SLC38A1 LRP8 WASHC5 SQLE LINC00964 ZNF572 TMEM65 CSMD3 PSMB3 PIP4K2B
LINC00494 LRRC69 C8orf76 SACK1A MIR4663 TOM1L1 COX11 TBK1 HOXB6 HOXB-AS3 HOXB7 HOXB8 HOXB9 FBXO32 NTAQ1 KLHL38 ANXA13 PREX1 GLIS1 STXBP4 HLF ZHX1-C8orf76 ZHX1 TTC4 ATAD2
CYB5R5 MRPL37 CDCP2 MIR4781 TMEM59 LDLRAD1 LOC100507634 USP24 BSND MIR4426 TMEM61 PCSK9 TCEANC2 PARS2 PFDN4 FBXL20 CYP24A1 TRIB1 MED1 LINC01242 CISD3 MLLT6 PCGF2 TATDN1 DOK5
NDUFB9 MTSS1 NCOA3 MIR454 PRR11 SMG8 MIR301A DAB1 ZNF18 GAS6-DT GAS6 GDPD1 PPM1E SKA2 ARFGEF2 SNTB1 MROH7 MROH7-TTC4 SSBP3 TTC22 ZMYND8 SULF2 MAL2 SLC30A8 RAP2A
DNAH9 PTRH2 DHX40 YPEL2 MIR4729 CHAMP1 SWINGN MBNL2 LINC00552 GRK1 TMEM255B GAS6-AS1 ATP4B TNFRSF11B MIR4737 RNFT1 CA4 TBC1D3P1-DHX40P1 HEATR6 SCARNA20 WFDC21P LOC653653 FAM151A ZPBP2 CDC16
UPF3A MIR744 MAP2K4 CLTC RNF113B PCCA-AS1 TMTC4 MIR3170 CDK12 TFDP1 DHCR24 NSMCE2 LAMP1 GRTP1 CUL4A DCUN1D2 LINC00670 SLC9D1 RPS6KB1 MED30 TRIM37 ACOT11 ADPRHL1 GPR183 GPR18
NBPF11 SPACA7 LINC00359 SOX1 GGACT OXGR1 IPO5 NEUROD2 STK24 SAMD12-AS1 MAST2 PCCA SLC15A1 TUBGCP3 ZIC2 ZIC5 CHCT1 PPM1D PSMD3 GSDMA LRRC3C ATP11AUN RTF2 GCNT7 FAM209A
FAM209B AURKA CSTF1 CASS4 MCF2L-AS1 PPP1R1B DSCC1 PROZ F7 F10 TAF2 MIR4306 FKSG29 UBAC2-AS1 MIR623 UBAC2 CFAP52 DHRS7C MIR2681 MIR4705 ITGBL1 TEX29 ARGLU1-DT NALCN-AS1 EFNB2
ARGLU1 LINC00443 METTL21C TPP2 ABHD13 COLEC10 PCID2 APPBP2 MIR21 TFAP2C BCAS3 RASA3 SAMD12 USP32 CLDN10-AS1 TSHZ2 CLYBL LINC00460 RCVRN DAOA DAOA-AS1 GLP2R LINC00977 MIR3616 USP43
TVP23C TVP23C-CDRT4 METTL21EP BIVM-ERCC5 ERCC5 FGF14-IT1 FGF14-AS2 DOCK9 HS6ST3 SOX21 ARHGEF7 DZIP1 ING1 CLDN10 LINC00343 BIVM POGLUT2 LRTM3 TEX30 LIG4 UGGT2 EXT1 LRATD2 MOB2 ORMDL3
VMP1 SEC14L1P1 ALKBH3-AS1 ALKBH3 PRECSIT ANKRD10 MSL1 WIPF2 SLC10A2 RAPGEFL1 RAB22A LOC221122 ABCC4 TP53I11 MTBP FLJ40194 PHOSPHO1 GNGT2 ABI3 MIR548AS TSPAN18 PRDM11 FARP1 APCDD1L APCDD1L-DT
LINC00861 PNMT TCAP STARD3 DNAJC3 RNU6-53P TUBD1 GSDMB EXD3 ALX4 C11orf96 SACK1G NR1D1 ACCSL SMCR5 STX8 CASC3 MIR33B SREBF1 MYO16-AS1 NAXD CARS2 SLC12A7 ZNF652 RAB20
STX16 STX16-NPEPL1 NPEPL1 CD82 CPNE3 NGFR MRPL13 VAPB TNFSF13B GAS7 PSKH2 IRS2 KRT17P5 PRPSAP2 ACCS EXT2 MIR876 COL4A2-AS1 MIEF2 SHMT1 SMCR8 SLC5A10 TOM1L2 CIMAP2 RBIS
E2F5 COL4A2 LLGL1 ALKBH5 FLII MYO15A DRG2 ATPAF2 GID4 MYO16 CA13 CA3 CA2 TM9SF2 PHB1 COL4A1 NXPH3 PEMT IFNK C9orf72 NALCN RMDN1 WWP1 PGAP3 RBM38
DEPTOR DRC3 PMEPA1 HSD17B12 MIR4532 ZBP1 PCK1 CTCFL CIMIP1 FBXW10 TVP23B PPP4R1L MEIS3P1 FOXO3B NALF1 MIR873 TOP3A CA1 PLD6 COPS3 EVPLL MIR4325 SUMO1P1 ZNF286B CNGB3
BMP7 FLCN SPO11 MTRNR2L3 COL14A1 ATP6V0D2 SPOP FBXW10B MIR1288 RASD1 MED9 NT5M RAE1 PCAT1 TRIM16L IKZF3 RAI1 MPRIP UBB CENPV MIR1208 SLC35B1 KAT7 TAC4 FLJ45513
SLC7A13 MOB3B LOC100131496 FGF14 TNFRSF13B FAM106A NCOA7 GRB7 MIEN1 MIR4728 TBC1D28 PIGL PLEKHF2 TRIM16 TTC19 LOC100500773 GDF6 ZSWIM7 ADORA2B TBC1D26 CDRT15P2 THRA GJD3 CCDC144BP SNORD49B
TRPV2 SNORD49A SNORD65 FAM117A MMP16 DCAF4L2 ATP2B1-AS1 ZNF217 ERBB2 GRAP NDUFAF6 TP53INP1 MIR3150B MIR3150A CCNE2 LINC01298 ZNF287 MTDH NCOR1 ZNF286A CSF3 MED24 MC3R ARHGEF15 GALNT4
POC1B-GALNT4 ATP2B1 KRT222 RIPK2 EYA2 FGD4 YARS2 NKAIN2 RSPO2 REXO1L1P LGALS9C SNHG29 LRRC75A LAPTM4B CNBD1 CDC6 USP32P2 CBLN4 RARA TOP2A TNS4 MCF2L CFAP418 ENY2 NUDCD1
DNM1L PKP2 MIR1207 CCR7 EIF3E OSGIN2 PTDSS1 MATN2 IGFBP4 ZNF624 CPQ TRHR MIR1206 EMC2 SMARCE1 UTP18 MTERF3 SDC2 KCNV1 POC1B SYBU DUSP6 MIR1205 MLIP-IT1 ANGPT1
GSTM2 LRRC42 SHLD2P3 SPATA31A6 EBAG9 TRAF6 KLHL31 PKHD1L1 UGT2A3 MIR2053 MLIP CASC8 TMEM74 KDELR1 SYNGR4 LRRC1 GCLC POU5F1B NTN5 CA11 DBP RPL18 SPHK2 SACK1E SPACA4
FUT2BP BCAT2 EMP3 CABP5 PLA2G4C TMEM143 ODAD1 LIN7B C19orf73 ZNF114 CARD8-AS1 LIG1 NUCB1 CYTH2 LMTK3 UGT2B7 SNAR-C4 SNAR-C3 SNAR-A2 SNAR-A12 SNAR-A13 SNAR-C1 SNAR-C5 SNAR-A1 SNAR-C2
CGB5 CGB2 NTF4 SNAR-G1 CGB1 CGB7 SNAR-G2 CGB8 FTL BAX SULT2A1 TPRX1 CRX DHDH KCNJ14 GRWD1 GRIN2D RASIP1 MAMSTR HSD17B14 ELSPBP1 HRC FUT2 PPFIA3 IZUMO1
FUT1 TRPM4 LGR5 CARD8 FGF21

Low copy number (841):
ETS1, TERF1, MSC, NFIA, CEP112, TRAM1, LINC00967, CRH, TRIM55, LOC286189, MIR124-2HG, BHLHE22, LOC401463, MIR124-2, VCPIP1, C8orf44, SNORD87, SNHG6, COPS5, VXN, TCF24, CSPP1, RRS1, MYBL1, RRS1-DT,
ADHFE1, LINC00251, ALKAL1, RB1CC1, PRDM14, LOC100132891, PPP1R42, CHCHD7, SBF1P1, SDR16C5, LINC00968, MOS, RPS20, SNORD54, PLAG1, LINC01289, RP1, NKAIN3, GGH, YTHDF3, TTPA, MIR4470, ASPH, MTFR1, ARMC1,
PDE7A, LINC01299, TMEM68, TGS1, NPBWR1, TCEA1, MRPL15, LYPLA1, ATP6V1H, PTTG3P, SGK3, C8orf44-SGK3, PENK, RAB2A, RGS20, CYP7B1, TRPA1, HNRNPF, LOC392232, LINC00674, LOC440461, AMZ2, SPI1, SLC1A2, SDCBP,
LOC100507651, LINC00588, LOC286177, UBXN2B, CYP7A1, BPNT2, NSMAF, CA8, LOC100130298, DNAJC5B, MCMDC2, NCOA2, ATXN10, LOC100505718, C8orf34, MIR548H4, ARFGEF1, LACTB2, LOC286190, SBSPON, TOX, KCNB2, XKR9, ACACA, SPTLC3,
SLC16A6, OPRK1, PRKG1, XKR4, CHD7, LYN, ARSG, ST18, PREX2, PTTG1IP, FAM110B, LINC00654, MAPRE1, SGSM3, USP25, C20orf173, CAD, BPIFA1, BPIFB1, BPIFB2, BPIFA4P, BPIFA2, BPIFB6, BPIFB3, CPA6,
SPAG4, CPNE1, ERGIC3, GDF5, SACK1C, CEP250, DNMT3B, FNDC11, SRMS, PTK6, PPDPF, SNTA1, LINC00907, ZNF341, PXMP4, CDK5RAP1, BCL2, CHMP4B, LOC100506384, NELFCD, EIF6, MMP24, BPIFA3, SUN5, BPIFB4,
UQCC1, EEF1A2, MLLT10P1, NECAB3, C20orf144, ACTL10, E2F1, EIF2S2, MIR4755, RALY, ASIP, AHCY, PPP1R3D, FAM217B, SYCP2, ANKS1B, EDN3, TP53INP2, MAP1LC3A, CLVS1, MIR644A, DYNLRB1, NCOA6, PIGU, ZNF831,
ATP5F1E, CTSZ, ARFGAP1, MIR4326, COL20A1, FLJ16779, MIR124-3, CHRNA4, YTHDF1, BIRC7, MIR3196, NKAIN4, PROCR, HMGB3P1, ACSS2, EDEM2, MIR499B, GSS, MYH7B, MIR499A, TRPC4AP, APOH, CACNG5, MIR4533, MIR4758,
KCNQ2, RBBP8NL, RPS21, CABLES2, CBFA2T2, LINC01056, LINC00029, MIR1257, MRGBP, OGFR, FRG1BP, MIR646HG, CDH26, SLCO4A1-AS1, SLCO4A1, MIR133A2, PRKAR1A, DPH3P1, TCFL5, COL9A3, ITCH, PRELID3B, SLMO2-ATP5E, TUBB1, CACNG1,
PSMA7, HRH3, ADRM1, LAMA5, WIPI1, MIR635, MIR634, BHLHE23, HOXB1, HOXB5, HOXB2, HOXB3, HOXB4, MIR10A, DSN1, GID8, SLC17A9, PSMD12, MIR4524B, MIR4524A, ABCA9, ABCA8, ABCA10, NOL11, SNORA38B,
C17orf58, CACNG4, KPNA2, LSM14B, MTG2, FER1L4, MCEE, CBX1, MIR1203, SNX11, NFE2L1, NDRG3, LINC00659, MIR1-1, CRMA, DIDO1, ABCA5, ABCA6, HELZ, BPTF, OSBPL2, KCNK15, CCN5, FAM74A4, MIR3646,
TTPAL, LINC01260, COPZ2, CDK5RAP3, MIR152, PKIG, SERINC3, GATA5, MIR1-1HG, MAP2K6, OSER1-DT, IQSEC3, GDAP1L1, FITM2, R3HDML, SS18L1, FEM1A, OSER1, KCNJ2-AS1, MTCL2, PNPO, PRR15L, SP2, KPNB1, TBKBP1,
TBX21, RIMS4, GUSBP10, TTI1, MRPL45P2, LOC100287792, NACA2, TBX4, KCNJ2, KCNJ16, NPEPPS, TLDC2, SP6, LRRC46, SCRN2, MRPL10, LOC100134317, LOC63930, SLC35H1, ZNF334, MKRN7P, CDH22, ELMO2, ZNF663P, OCSTAMP,
SLC12A5, NCOA5, CD40, LOC100130849, SLC25A19, SAMHD1, ADIG, MRPS7, MIF4GD, GGA3, LOC100287042, SNORA71C, SNORA71E, SNHG11, SNORA60, SNORA71B, SNORA71D, SNHG17, SNORA71A, RALGAPB, RPRD1B, BPI, TGM2, MROH8, JPH2,
VSTM2L, LINC00489, FKBP9P1, SNORA15, CCT6A, PSPH, HNF4A, ADA, KANSL1, LINC00665, WFDC12, WFDC5, KCNS1, YWHAB, STK4, PI3, SEMG2, WFDC9, WFDC11, WFDC10A, SPINT3, EPPIN, EPPIN-WFDC6, WFDC6, WFDC10B,
WFDC13, SLPI, RBPJL, SDC4, TP53TG5, SYS1, KIAA1755, TSEN54, CASKIN2, TMEM94, MIR3678, LLGL2, UBE2C, WNT3, TNNC2, MYL4, ZFC3H1, THAP2, CCZ1B, NUP85, SUMO2, METTL23, SRSF2, JMJD6, MIR636,
ST6GALNAC1, ST6GALNAC2, L3MBTL1, SRSF6, MYBL2, H3-5, RPN2, NUPR2, CHCHD2, PHKG1, GHRH, MANBAL, SUMF2, BLCAP, NNAT, CTNNBL1, MRPS17, ZNF713, SLC13A3, SACK1D, PPP1R16B, PCIF1, PLTP, CTSA, SNX21,
MMP9, WNT9B, OSBPL7, NT5C, ARMC7, STK4-DT, PABPC1L, SEMG1, WFDC2, PIGT, MATN4, FDXR, CDR2L, HID1, GRIN2C, OTOP2, USH1G, KCTD2, SYT10, FAABTP, MRS2P2, TBC1D15, ACTR5, SLC32A1, MIR3615,
NHERF1, NAT9, CD300LF, RHBDF2, PRPSAP1, UBALD2, SNORD1A, SNHG16, SNORD1B, SNORD1C, IFT52, GTSF1L, MIR5089, RPRML, SRC, AANAT, SPHK1, TOX2, EFCAB13, GOSR2, POU6F2-AS1, CFAP144P1, DKFZp434L192, DHX35, ITGB3,
INTS2, FBF1, ZNF479, NEURL2, ZSWIM1, SPATA25, DNTTIP1, WFDC3, ZSWIM3, ZNF335, ACOT8, JPT1, SLC16A5, KANSL1-AS1, TOMM34, GRB2, VOPP1, ATP5PD, MRPL58, OTOP3, FADS6, SLC38A12, RAB21, ORM2, RECQL5,
SMIM5, FOXJ1, SEPTIN14, RAB37, MXRA7, PRCD, CYGB, LBP, UBE2O, NIPSNAP2, ERLN, TRIM47, YAE1, LOC646999, LOC339568, RALA, LOC650226, VPS41, IPO8, CDC27, TRIM65, MRPL38, LINC00941, ZACN, GALR2,
CDK3, EVPL, DBNDD2, H2AC17, H3C12, H2BC17, EXOC7, RBL1, LPIN3, EMILIN3, ALG10B, EGFR-AS1, SEC61G, NTSR1, FAM20A, H3-3B, ARHGAP40, RNF157-AS1, RNF157, INHBA, LINC00265, CFLAR-AS1, SAP30BP, NBPF15, BZW1,
GPR141, EPDR1, SFRP4, STARD3NL, UNC13D, TOP6BL, RCE1, LRFN4, BRIP1, RIN1, BRMS1, SLC29A2, B3GNT1, CAPRIN2, FLJ13224, SINHCAF, MAFB, TEN1, ACOX1, TEN1-CDK3, SYS1-DBNDD2, MPLKIP, AOAH-IT1, PLCG1, GPRC5C,
CD300A, CD248, H4C13, H3C11, SOX9, DENND5B-AS1, SSH3, LINC01446, ANKRD13D, HYCC2, SLC22A23, HPVC1, EEPD1, MIR1200, VSTM2A-OT1, VSTM2A, SNHG20, NDUFV1, DOC2GP, NUDT8, ACY3, TBX10, GSTP1, PHACTR3, MIR4738,
UNK, CFLAR, SCARNA16, QRICH2, MFSD11, CDK2AP2, GPR152, PTPRCAP, CABP4, CORO1B, RPS6KB2, TMEM134, CABP2, CARNS1, ACTN3, RBM14, CCDC87, ORC2, NDUFB3, CCS, ZDHHC24, NME8, ALDH3B2, RBM4B, RBM4,
RBM14-RBM4, SPTBN2, WBP2, CDC14C, AMN1, TBC1D10C, DDX11, LOC401324, RAD9A, PPP1CA, CLCF1, BBS1, NPAS4, CD300LB, SRP68, MATCAP2, HERPUD2, C11orf86, CNIH2, YIF1A, PC, ZHX3, PACS1, TMEM151A, RAB1B,
KLC2, AOAH, TOP1, ETFBKMT, GAL3ST3, SF3B2, CST6, CATSPER1, BANF1, EIF1AD, GPR142, BTBD17, MYO15B, GALK1, CASP10, DNAI2, GRK2, KDM2A, SSTR2, INHBA-AS1, HUS1, SUN3, C7orf57, UPP1, PITPNM1,
AIP, PPIL3, NIF3L1, CLK1, AOX2P, PELI3, CBX3, MRPL11, HNRNPA2B1, NFE2L3, TBX20, PKD1L1-AS1, COG1, VCF1, POLD4, DPP3, ANLN, RHOD, LSM5, POM121L12, LOC100130673, SART1, LANCL2, HAR1B, HAR1A,
EGFR, KIF19, ITGB4, MGC16275, RPL38, DENND5B, SGK2, CTSF, RNASEH2C, KAT5, AP5B1, TSGA10IP, LINC00525, LINC02902, DPY19L1, CPSF4L, MTNAP1, ZDHHC14, SPINT4, SYT12, TMEM237, RP9P, LINC00511, SNX10, CD300LD-AS1,
CD300LD, MAP3K14-AS1, SPATA32, MIR148A, ARHGAP27, DDC-AS1, CASP8, CPNE8, TRIL, SKAP2, HOXA2, HOXA1, HOXA-AS3, HOXA10-AS, HOXA9, HOXA10, HOXA7, MIR196B, HOXA4, HOXA10-HOXA9, HOXA6, HOXA5, HOTAIRM1, HOXA3, CARF,
WDR12, KIAA0087, ZNRF2P1, MIR550B2, LINC00997, MIR550A2, MIR550A1, MIR550B1, ZNRF2, DKFZP586I1420, SNX32, C11orf68, DRAP1, CTSW, FIBP, CCDC85B, CRHR2, GARS1, LOC401320, GGCT, FOSL1, PRR15, DDX11-AS1, STRADB, RP9,
C11orf24, DPY19L1P1, METAP2, HAL, ELK3, WFDC8, AVL9, TSPAN11, AQP1, INMT, MAP3K14, FMNL1, GHRHR, TRAK2, LINC02860, NEUROD6, ITPRID1, GGT7, LOC100506497, MIR3685, MIR331, TTYH2, MIR4303, KSR2, FAM117B,
KBTBD2, MTURN, FKBP14, CDK13, MUS81, KCNK7, ICA1L, MIR550A3, CDC42EP4, IGHMBP2, MIR1251, NT5C3A, LOC100130987, SNORD11, SNORD11B, SNORD70, LOC400620, CATSPERT, USP44, LTA4H, FZD7, CDK15, CCDC38, RPS2P32, MALSU1,
LOC642846, INMT-MINDY4, MINDY4, NOD1, PPP1R17, CD28, PKD1L1, MIR3654, MIR5700, CEP83-DT, ALS2, NOP58, FIGNL1, LINC02210, PITPNC1, MIR135A2
